Organism: Homo sapiens
Source: DSigDB
Evidence: text mining of abstracts

Genes named with it (10):
- ATP8A2 (ATPase phospholipid transporting 8A2): PMID 23203077, 21664911, 23406339, 24595668, 20111601, 20025615
- DECR1 (2,4-dienoyl-CoA reductase 1): PMID 20508930, 21169695, 24550278, 23148223, 21840922, 21602576
- FOXC2 (forkhead box C2): PMID 23940057, 24452275, 21745821, 19697021, 24637760, 24533927
- GHR (growth hormone receptor): PMID 20805991, 21567817, 25084994, 23524667, 24487531, 24817153
- HSD17B6 (hydroxysteroid 17-beta dehydrogenase 6): PMID 24016774, 21169695, 24550278, 25005105, 22528544, 21840922
- MTG1 (mitochondrial ribosome associated GTPase 1): PMID 19888998, 24531272, 24097946, 21646432, 24722920
- NDUFA5 (NADH:ubiquinone oxidoreductase subunit A5): PMID 22122402, 20550916, 21567817, 23527692, 22016788, 20133838
- RFK (riboflavin kinase): PMID 23203077, 23836860, 20955574, 23713585, 22925047, 21308351
- SLC26A1 (solute carrier family 26 member 1): PMID 20417637, 22558308, 23406339, 24279322, 22304305, 23089953
- TAS2R62P (taste 2 receptor member 62, pseudogene): PMID 20359485, 20955574, 20955574, 20688453, 22718753, 22366169

Compound: Riboflavin-5'-phosphate sodium
